Organism: Homo sapiens
Source: CellMarker 2.0
Tissue: Esophagus
Condition: normal

Marker genes (4):
- IL-17RB: experiment (PMID 30958799)
- HPGDS (hematopoietic prostaglandin D synthase): experiment (PMID 30958799)
- PTGDR2 (prostaglandin D2 receptor 2): experiment (PMID 30958799)
- IL33R (interleukin 33 receptor): experiment (PMID 30958799)

Cell type: T helper 2(Th2) cell, Esophagus
Cell Ontology: CL:0000546
Papers: Single-cell RNA sequencing identifies inflammatory tissue T cells in eosinophilic esophagitis. The Journal of clinical investigation 2019 (PMID 30958799)
